# small hypoglossal canal

Organism: Mus musculus
Source: Mouse Genome Informatics, Mammalian Phenotype annotations of single-gene genotypes

reduced size of the bony canal in the occipital bone through which the hypoglossal nerve emerges from the skull

Genes whose perturbation gives this phenotype (1):
- Actn4 (actinin alpha 4): Actn4<tm1a(EUCOMM)Wtsi>/Actn4<tm1a(EUCOMM)Wtsi>

Identifier: MP:0013825
Synonyms: decreased hypoglossal canal size; reduced hypoglossal canal size; small anterior condylar canal; small anterior condyloid foramen
Parent terms: is a abnormal hypoglossal canal morphology
